Disease: Charcot-Marie-Tooth disease type 4J
Species: Homo sapiens
Database: Orphanet rare diseases and associated genes
Description: A form of Charcot-Marie-Tooth disease type 4 characterized by childhood- to adulthood-onset of variably severe, rapidly progressive, demyelinating with axonal loss sensorimotor neuropathy typically manifesting with delayed motor development, proximal and distal asymmetric muscle weakness and atrophy of the lower and upper extremities, severe motor dysfunction with mildly reduced sensory impairment, and areflexia. Nerve conduction velocities range from very mildly to severely reduced.
Identifier: ORPHA:139515
Parent terms: is a Charcot-Marie-Tooth disease type 4

Associated genes (1):
- FIG4 (FIG4 phosphoinositide 5-phosphatase): disease-causing germline mutation(s), PMID:24228289 PMID:20301641
